Organism: Danio rerio
Source: Gene Ontology annotations
Aspect: biological process
Evidence codes: IBA biological aspect of ancestor; IEA electronic annotation; ISS sequence or structural similarity

Genes annotated directly (3):
- fbxo44.1 (F-box protein 44, tandem duplicate 1): involved in, IBA
- nccrp1 (P1, F-box associated domain containing): involved in, IBA
- ngly1 (N-glycanase 1): involved in, IEA; ISS; IBA

Further genes annotated to more specific terms (7):
- gusb (glucuronidase, beta)
- gnsb (glucosamine (N-acetyl)-6-sulfatase (Sanfilippo disease IIID), b)
- edem3 (ER degradation enhancing alpha-mannosidase like protein 3)
- edem2 (ER degradation enhancing alpha-mannosidase like protein 2)
- si:ch211-282j22.3 (si:ch211-282j22.3)
- sulf2a (sulfatase 2a)
- sgsh (N-sulfoglucosamine sulfohydrolase (sulfamidase))

GO term: glycoprotein catabolic process
The chemical reactions and pathways resulting in the breakdown of a glycoprotein, a protein that contains covalently bound glycose (i.e. monosaccharide) residues; the glycose occurs most commonly as oligosaccharide or fairly small polysaccharide but occasionally as monosaccharide.
Identifier: GO:0006516
Synonyms: glycoprotein breakdown; glycoprotein catabolism; glycoprotein degradation
Parent terms: is a glycoprotein metabolic process; is a protein catabolic process; is a carbohydrate derivative catabolic process
Child terms with annotated genes: proteoglycan catabolic process (4); ubiquitin-dependent glycoprotein ERAD pathway (3)
